# spermatogenic failure 17

Organism: Rattus norvegicus
Source: Alliance of Genome Resources disease annotations
Evidence codes: IEA electronic annotation

A spermatogenic failure that is characterized by autosomal recessive inheritance of oocyte activation failure following intracytoplasmic sperm injection that has material basis in mutation in the PLCZ1 gene on chromosome 12p12.

Associated genes (1):
- Plcz1 (phospholipase C, zeta 1): implicated via orthology, IEA based on PLCZ1 (Hsa)

Identifier: DOID:0070174
Synonyms: male infertility due to oocyte activation failure; PLCZ1-RELATED CONDITION; SPGF17
Parent terms: is a autosomal recessive disease; is a spermatogenic failure
